Organism: Homo sapiens
Source: miEAA, NPInter mature

microRNAs (83):
- hsa-miR-196a-3p
- hsa-miR-19b-1-5p
- hsa-miR-3184-3p
- hsa-miR-132-3p
- hsa-miR-3148
- hsa-miR-3166
- hsa-miR-629-3p
- hsa-miR-202-3p
- hsa-miR-26b-3p
- hsa-miR-4735-3p
- hsa-miR-25-3p
- hsa-miR-4735-5p
- hsa-miR-4275
- hsa-miR-1224-3p
- hsa-miR-150-3p
- hsa-miR-367-3p
- hsa-miR-660-5p
- hsa-miR-363-3p
- hsa-miR-363-5p
- hsa-miR-423-5p
- hsa-miR-892a
- hsa-miR-212-5p
- hsa-miR-744-3p
- hsa-miR-615-3p
- hsa-miR-1226-3p
- hsa-miR-4269
- hsa-miR-18a-3p
- hsa-miR-32-3p
- hsa-miR-3064-3p
- hsa-miR-193b-3p
- hsa-miR-4324
- hsa-miR-500a-3p
- hsa-miR-22-3p
- hsa-miR-186-3p
- hsa-miR-205-3p
- hsa-miR-6504-3p
- hsa-miR-769-3p
- hsa-miR-153-3p
- hsa-miR-493-3p
- hsa-miR-1304-5p
- hsa-miR-216a-3p
- hsa-miR-3681-3p
- hsa-miR-3182
- hsa-miR-219a-5p
- hsa-miR-1267
- hsa-miR-1291
- hsa-miR-665
- hsa-miR-18b-3p
- hsa-miR-185-3p
- hsa-miR-532-3p
- hsa-miR-92b-3p
- hsa-miR-145-3p
- hsa-miR-3170
- hsa-miR-892b
- hsa-miR-384
- hsa-miR-98-5p
- hsa-miR-1976
- hsa-miR-196b-3p
- hsa-miR-1287-5p
- hsa-miR-1303
- hsa-miR-6893-3p
- hsa-miR-149-3p
- hsa-miR-3133
- hsa-miR-4303
- hsa-miR-1237-3p
- hsa-miR-92a-1-5p
- hsa-miR-1233-3p
- hsa-miR-147a
- hsa-miR-661
- hsa-miR-924
- hsa-miR-448
- hsa-miR-10a-3p
- hsa-miR-296-3p
- hsa-miR-508-3p
- hsa-miR-93-3p
- hsa-miR-1207-3p
- hsa-miR-501-3p
- hsa-miR-4306
- hsa-miR-431-3p
- hsa-miR-1200
- hsa-miR-18b-5p
- hsa-miR-370-3p
- hsa-miR-539-5p

microRNA set: XYLT2
